Gene list: B Cell CL0000785
Species: Homo sapiens
Database: Enrichr library Azimuth Cell Types 2021
Set type: marker genes of a cell type
Resource: https://azimuth.hubmapconsortium.org/

Genes (10):
BANK1, CD74, CD79A, CD79B, HLA-DQA1, IGHM, MEF2C, MS4A1, RALGPS2, TNFRSF13C
